# proline-rich region binding (GO:0070064)

Organism: Mus musculus
Source: miEAA, GO Annotations indirect mature

microRNAs (67):
mmu-miR-1199-5p, mmu-miR-5101, mmu-miR-466d-3p, mmu-miR-208a-3p, mmu-miR-466a-3p, mmu-miR-3106-5p, mmu-miR-1897-5p, mmu-miR-3089-5p, mmu-miR-129-5p, mmu-miR-377-3p, mmu-miR-467g, mmu-miR-5110, mmu-miR-340-5p, mmu-miR-329-3p, mmu-miR-362-5p, mmu-miR-449a-5p, mmu-miR-16-5p, mmu-miR-546, mmu-miR-1195, mmu-miR-467f, mmu-miR-384-3p, mmu-miR-804, mmu-miR-181a-5p, mmu-miR-302a-3p, mmu-miR-1224-5p,
mmu-miR-466e-3p, mmu-miR-1194, mmu-miR-324-3p, mmu-miR-149-5p, mmu-miR-30e-5p, mmu-miR-195a-5p, mmu-miR-1906, mmu-miR-26a-5p, mmu-miR-15a-5p, mmu-miR-297b-3p, mmu-miR-1188-5p, mmu-miR-203-3p, mmu-miR-7b-5p, mmu-miR-375-3p, mmu-miR-425-5p, mmu-miR-540-5p, mmu-miR-667-3p, mmu-miR-669m-3p, mmu-miR-499-5p, mmu-miR-692, mmu-miR-758-3p, mmu-miR-541-5p, mmu-miR-34a-5p, mmu-miR-136-5p, mmu-miR-466n-3p,
mmu-miR-24-3p, mmu-miR-122-5p, mmu-miR-665-3p, mmu-miR-503-5p, mmu-miR-3082-5p, mmu-miR-208b-3p, mmu-miR-3065-5p, mmu-miR-9-5p, mmu-miR-17-5p, mmu-miR-126a-5p, mmu-miR-19b-3p, mmu-miR-301b-3p, mmu-miR-494-3p, mmu-let-7b-5p, mmu-miR-1958, mmu-miR-362-3p, mmu-miR-743b-5p
